# negative regulation of peptidyl-lysine acetylation

Organism: Homo sapiens
Source: Harmonizome dataset GO Biological Process Annotations 2023
Set type: biological process
Association: gene-biological process associations from curated gene annotations
Measurement: association by literature curation

Any process that stops, prevents or reduces the frequency, rate or extent of peptidyl-lysine acetylation. (Gene Ontology, GO_2000757)

Genes (8):
BRCA1, CTBP1, SIRT1, THAP7, NOC2L, TWIST1, KLF15, SET

Link: http://amigo.geneontology.org/amigo/term/GO_2000757
